SIGM5 HAEMATOPOIETIC AND LYMPHOID TISSUE
Homo sapiens, Enrichr library Cancer Cell Line Encyclopedia

Set type: genes highly expressed in a cancer cell line relative to other lines
Resource: https://portals.broadinstitute.org/ccle/home

Genes (221):
ABCB10, AGO4, AIF1, ALOX5AP, ANKRD13D, ANKRD55, AOAH, APAF1, ARG1, ARSG, ART3, ASB2, ASXL2, ATG7, ATP8B4, AZU1, BMP8B, BRCA2, C1orf162, C1QC, C3AR1, C3orf62, CACNA2D3, CACNA2D4, CCDC169,
CCL5, CCR1, CCR2, CD101, CD14, CD1D, CD244, CD300A, CD300LF, CD93, CEBPE, CFD, CLEC12A, CLEC4D, CLEC5A, CLECL1, COL8A2, CR1, CSF3R, CXCR2, CXorf65, CYBB, CYSLTR1, DCAF1, DCAF4L1,
DCANP1, EDA2R, ELANE, EMILIN2, EVI2B, FCAR, FCER1G, FCER2, FCGR3B, FGR, FLT3, FRY-AS1, GAPT, GFI1, GNLY, GPR34, GPR82, GPR84, GRK2, HAL, HIPK3, HLX, HOXD13, IGSF10, IGSF6,
IL17RA, IL31RA, IL6R, IPCEF1, IRAK3, IRF8, ITGAL, ITGB1BP2, ITGB2, KCNA3, KCNE5, KCNN2, KCNRG, KIAA0930, KLHDC7B, KLRA1P, LAMP5, LGALS12, LGALS9, LILRA2, LILRB4, LKAAEAR1, LOC100128751, LOC100130872, LOC100288432,
LOC100505746, LOC100505876, LOC100506115, LOC100506866, LOC100506874, LOC100506882, LOC100507642, LOC100652740, LOC157627, LOC283663, LOC646214, LOC729296, LPAR4, LPL, LRP3, LRRK2, LST1, LYST, LYZ, MAPK14, MATK, MBNL1, MCEMP1, MEF2D, MIR646HG,
MLC1, MMP9, MNDA, MPEG1, MPO, MS4A14, MS4A3, MS4A4A, MS4A6A, MS4A7, MT1G, MYO1F, N4BP2L2-IT2, NAA80, NAV3, NFAM1, NFE2, NLRC4, NLRP3, NRROS, NXF3, OPRL1, OR7A10, ORM1, P2RY13,
P2RY2, PAK2, PARVG, PDE6H, PHACTR3, PIKFYVE, PLEK, PLPPR3, PNPLA1, PPARGC1B, PPP1R27, PRAM1, PROK2, PRTN3, PTK2B, RASGRP2, RBM38, RETN, RGS18, RNASE2, RNASE2CP, RNASE3, RNASE6, RPA4, RUNX1,
S100A12, S100A8, S1PR3, SERPINB10, SERPINB8, SERPINI2, SHISAL2A, SIRPB2, SLA, SLAMF8, SLC22A16, SLC26A8, SLCO4C1, SNX20, SPI1, SPNS3, ST8SIA4, SUCNR1, SYNPO2, TAF1, TAF1L, TASL, TFEC, THBS4, TIFAB,
TIPE2, TLR2, TLR4, TLR8, TMEM121B, TMEM167A, TNF, TNFSF13B, TPM3, TRAF3IP3, TREM1, TRPM2, TSNARE1, TYMP, USP19, VIT, ZEB2, ZFP57, ZNF169, ZNF438, ZNF516
